Organism: Homo sapiens
Source: Gene Ontology annotations
Aspect: biological process
Evidence codes: IDA direct assay; IGI genetic interaction; IMP mutant phenotype; ISS sequence or structural similarity; NAS non-traceable author statement; TAS traceable author statement

Genes annotated directly (62):
- PTPRE (protein tyrosine phosphatase receptor type E): involved in, TAS PMID:2170109
- PTPN6 (protein tyrosine phosphatase non-receptor type 6): involved in, IDA PMID:11266449
- CDC14B (cell division cycle 14B): involved in, IMP PMID:18662541; NAS PMID:9367992
- PTPRK (protein tyrosine phosphatase receptor type K): involved in, IDA PMID:16263724
- PTPRN2 (protein tyrosine phosphatase receptor type N2): involved in, TAS PMID:8798755
- DUSP11 (dual specificity phosphatase 11): involved in, IDA PMID:9685386
- PPP3CA (protein phosphatase 3 catalytic subunit alpha): involved in, IDA PMID:18815128; IDA PMID:19154138; NAS PMID:8392375
- PTPN21 (protein tyrosine phosphatase non-receptor type 21): involved in, TAS PMID:7519780
- CTTNBP2NL (CTTNBP2 N-terminal like): acts upstream of or within, IMP PMID:24218568
- PPP2CB (protein phosphatase 2 catalytic subunit beta): involved in, TAS PMID:2849765
- SSH1 (slingshot protein phosphatase 1): involved in, IMP PMID:11832213; IMP PMID:14645219
- PTPN9 (protein tyrosine phosphatase non-receptor type 9): involved in, TAS PMID:1557404
- PPM1G (protein phosphatase, Mg2+/Mn2+ dependent 1G): involved in, TAS PMID:9276438
- MTMR7 (myotubularin related protein 7): involved in, TAS PMID:9736772
- PTPN14 (protein tyrosine phosphatase non-receptor type 14): involved in, TAS PMID:7733990
- PPP6C (protein phosphatase 6 catalytic subunit): acts upstream of or within, IDA PMID:16716191
- PPM1A (protein phosphatase, Mg2+/Mn2+ dependent 1A): involved in, IMP PMID:18930133
- CTDP1 (CTD phosphatase 1): involved in, IDA PMID:22692537; IDA PMID:9765293
- PPP1R12A (protein phosphatase 1 regulatory subunit 12A): involved in, IMP PMID:18477460
- STK11 (serine/threonine kinase 11): involved in, IMP (has input GSK3B) PMID:15731909
- PTPRT (protein tyrosine phosphatase receptor type T): involved in, IDA PMID:16973135
- PTPN18 (protein tyrosine phosphatase non-receptor type 18): involved in, TAS PMID:8950995
- PTPRB (protein tyrosine phosphatase receptor type B): involved in, TAS PMID:2170109
- PPP3CB (protein phosphatase 3 catalytic subunit beta): involved in, IDA PMID:19154138; IDA PMID:26794871; ISS
- DUSP26 (dual specificity phosphatase 26): involved in, IDA (has input KIFAP3) PMID:19043453
- MTMR6 (myotubularin related protein 6): involved in, NAS PMID:9736772
- PTEN (phosphatase and tensin homolog): involved in, IDA PMID:9256433; TAS PMID:9367992
- PTPN4 (protein tyrosine phosphatase non-receptor type 4): involved in, TAS PMID:1648233
- DUSP29 (dual specificity phosphatase 29): involved in, IDA PMID:17498703
- SSH2 (slingshot protein phosphatase 2): involved in, IMP PMID:11832213
- PPP3CC (protein phosphatase 3 catalytic subunit gamma): involved in, IDA PMID:19154138
- PPP2R2A (protein phosphatase 2 regulatory subunit Balpha): involved in, IDA PMID:1849734; IMP PMID:33108758
- DUSP13B (dual specificity phosphatase 13B): involved in, TAS PMID:10585869
- PTPN12 (protein tyrosine phosphatase non-receptor type 12): involved in, IDA PMID:27134172; TAS PMID:8454633
- PPM1D (protein phosphatase, Mg2+/Mn2+ dependent 1D): involved in, TAS PMID:9177166
- CTDSP2 (CTD small phosphatase 2): involved in, IDA PMID:12721286
- PTPN13 (protein tyrosine phosphatase non-receptor type 13): involved in, IDA (has input PDCD10; has input STK25) PMID:17657516
- CTDNEP1 (CTD nuclear envelope phosphatase 1): involved in, IDA PMID:17420445
- PPP2CA (protein phosphatase 2 catalytic subunit alpha): involved in, TAS PMID:2849764; IMP PMID:33108758
- TPTE (transmembrane phosphatase with tensin homology): involved in, TAS PMID:10598804
- PTPRZ1 (protein tyrosine phosphatase receptor type Z1): involved in, TAS PMID:1323835
- PPP1CA (protein phosphatase 1 catalytic subunit alpha): acts upstream of or within, IMP PMID:22801782
- PTPRR (protein tyrosine phosphatase receptor type R): involved in, TAS PMID:7836467
- DUSP9 (dual specificity phosphatase 9): involved in, TAS PMID:9030581
- DAPP1 (dual adaptor of phosphotyrosine and 3-phosphoinositides 1): involved in, NAS PMID:10432293
- PTPN7 (protein tyrosine phosphatase non-receptor type 7): involved in, TAS PMID:1530918
- PTPRU (protein tyrosine phosphatase receptor type U): involved in, IDA PMID:12501215
- EPM2A (EPM2A glucan phosphatase, laforin): involved in, IDA PMID:11001928; IDA PMID:12915448
- MTMR3 (myotubularin related protein 3): involved in, IDA PMID:10733931
- PTPRS (protein tyrosine phosphatase receptor type S): involved in, IDA PMID:8524829
- PPP1CC (protein phosphatase 1 catalytic subunit gamma): acts upstream of or within, IMP PMID:22801782 | involved in, ISS
- PTPN5 (protein tyrosine phosphatase non-receptor type 5): involved in, TAS PMID:7490079
- PDXP (pyridoxal phosphatase): involved in, IDA PMID:15580268
- PTPRH (protein tyrosine phosphatase receptor type H): involved in, TAS PMID:8294459
- DUSP5 (dual specificity phosphatase 5): involved in, TAS PMID:7961985
- PPP2R3A (protein phosphatase 2 regulatory subunit B''alpha): involved in, ISS PMID:1849734
- PPM1B (protein phosphatase, Mg2+/Mn2+ dependent 1B): involved in, IMP PMID:18930133; IMP PMID:22750291; TAS PMID:9684878
- CTDSP1 (CTD small phosphatase 1): involved in, IDA PMID:12721286
- SBF1 (SET binding factor 1): involved in, TAS PMID:9736772
- MTM1 (myotubularin 1): involved in, IDA PMID:9537414
- DUSP2 (dual specificity phosphatase 2): involved in, TAS PMID:8107850
- SDHAF2 (succinate dehydrogenase complex assembly factor 2): acts upstream of or within, IGI with PPP2CA PMID:23983127

Genes annotated directly: involved in, ISS (6):
- BTRC (beta-transducin repeat containing E3 ubiquitin protein ligase)
- FBXW11 (F-box and WD repeat domain containing 11)
- PPM1M (protein phosphatase, Mg2+/Mn2+ dependent 1M)
- PPP1CB (protein phosphatase 1 catalytic subunit beta)
- PPP2R3B (protein phosphatase 2 regulatory subunit B''beta)
- PTPRC (protein tyrosine phosphatase receptor type C)

Further genes annotated to more specific terms (16):
- ACP4 (acid phosphatase 4)
- DUSP1 (dual specificity phosphatase 1)
- DUSP18 (dual specificity phosphatase 18)
- DUSP21 (dual specificity phosphatase 21)
- DUSP3 (dual specificity phosphatase 3)
- DUSP6 (dual specificity phosphatase 6)
- DUSP7 (dual specificity phosphatase 7)
- PDP1 (pyruvate dehydrogenase phosphatase catalytic subunit 1)
- PPM1E (protein phosphatase, Mg2+/Mn2+ dependent 1E)
- PPP5C (protein phosphatase 5 catalytic subunit)
- PTPN1 (protein tyrosine phosphatase non-receptor type 1)
- PTPN11 (protein tyrosine phosphatase non-receptor type 11)
- PTPN2 (protein tyrosine phosphatase non-receptor type 2)
- PTPRF (protein tyrosine phosphatase receptor type F)
- PTPRJ (protein tyrosine phosphatase receptor type J)
- TNS2 (tensin 2)

GO term: protein dephosphorylation
The process of removing one or more phosphoric residues from a protein.
Identifier: GO:0006470
Synonyms: protein amino acid dephosphorylation
Parent terms: is a dephosphorylation; is a protein modification process
Child terms with annotated genes: peptidyl-tyrosine dephosphorylation (20); peptidyl-threonine dephosphorylation (8); peptidyl-serine dephosphorylation (2)
